PD044282
Homo sapiens, Probes & Drugs

Targets (14):
- HTR2A (5-hydroxytryptamine receptor 2A): biochemical pActivity 5.09
- HTR7 (5-hydroxytryptamine receptor 7): biochemical pActivity 5.09
- HTR1D (5-hydroxytryptamine receptor 1D): biochemical pActivity 5.09
- HTR3B (5-hydroxytryptamine receptor 3B): biochemical pActivity 5.09
- HTR2B (5-hydroxytryptamine receptor 2B): biochemical pActivity 5.09
- HTR4 (5-hydroxytryptamine receptor 4): biochemical pActivity 5.09
- HTR1A (5-hydroxytryptamine receptor 1A): biochemical pActivity 5.09
- HTR1B (5-hydroxytryptamine receptor 1B): biochemical pActivity 5.09
- HTR6 (5-hydroxytryptamine receptor 6): biochemical pActivity 5.09
- HTR5BP (5-hydroxytryptamine receptor 5B, pseudogene): biochemical pActivity 5.09
- HTR5A (5-hydroxytryptamine receptor 5A): biochemical pActivity 5.09
- HTR3A (5-hydroxytryptamine receptor 3A): biochemical pActivity 5.09
- HTR1F (5-hydroxytryptamine receptor 1F): biochemical pActivity 5.09
- HTR2C (5-hydroxytryptamine receptor 2C): biochemical pActivity 5.09
